Organism: Rattus norvegicus
Source: Gene Ontology annotations
Aspect: biological process
Evidence codes: IEA electronic annotation; ISO sequence orthology

Genes annotated directly (4):
- Ajuba (ajuba LIM protein): acts upstream of or within, ISO
- Cln3 (CLN3 lysosomal/endosomal transmembrane protein, battenin): involved in, ISO
- Dgke (diacylglycerol kinase epsilon): involved in, IEA
- Far1 (fatty acyl CoA reductase 1): involved in, IEA; ISO

Further genes annotated to more specific terms (141):
- Atm (ATM serine/threonine kinase)
- Tmem150a (transmembrane protein 150A)
- Dgkh (diacylglycerol kinase, eta)
- Mtmr3 (myotubularin related protein 3)
- Lpcat1 (lysophosphatidylcholine acyltransferase 1)
- Pik3cg (phosphatidylinositol-4,5-bisphosphate 3-kinase, catalytic subunit gamma)
- Itpka (inositol-trisphosphate 3-kinase A)
- Pi4k2a (phosphatidylinositol 4-kinase type 2 alpha)
- Dgka (diacylglycerol kinase, alpha)
- Plscr1 (phospholipid scramblase 1)
- Mtmr4 (myotubularin related protein 4)
- Pgap2 (post-GPI attachment to proteins 2)
- Inpp5e (inositol polyphosphate-5-phosphatase E)
- Vac14 (VAC14 component of PIKFYVE complex)
- Becn1 (beclin 1)
- Liph (lipase H)
- Ptdss1 (phosphatidylserine synthase 1)
- Phka1 (phosphorylase kinase regulatory subunit alpha 1)
- Alox15 (arachidonate 15-lipoxygenase)
- Pign (phosphatidylinositol glycan anchor biosynthesis, class N)
- Pip4k2a (phosphatidylinositol-5-phosphate 4-kinase type 2 alpha)
- Cdipt (CDP-diacylglycerol--inositol 3-phosphatidyltransferase)
- Pik3r4 (phosphoinositide-3-kinase, regulatory subunit 4)
- Pgs1 (phosphatidylglycerophosphate synthase 1)
- Dgkd (diacylglycerol kinase, delta)
- Pik3c3 (phosphatidylinositol 3-kinase, catalytic subunit type 3)
- Dpm2 (dolichyl-phosphate mannosyltransferase subunit 2, regulatory)
- Pigp (phosphatidylinositol glycan anchor biosynthesis, class P)
- Lpcat2 (lysophosphatidylcholine acyltransferase 2)
- Pigl (phosphatidylinositol glycan anchor biosynthesis, class L)
- Hycc1 (hyccin PI4KA lipid kinase complex subunit 1)
- Pigh (phosphatidylinositol glycan anchor biosynthesis, class H)
- Piga (phosphatidylinositol glycan anchor biosynthesis, class A)
- Pigf (phosphatidylinositol glycan anchor biosynthesis, class F)
- Agpat4 (1-acylglycerol-3-phosphate O-acyltransferase 4)
- Dpm1 (dolichyl-phosphate mannosyltransferase subunit 1, catalytic)
- Pemt (phosphatidylethanolamine N-methyltransferase)
- Pcyt1b (phosphate cytidylyltransferase 1B, choline)
- Ptprq (protein tyrosine phosphatase, receptor type, Q)
- Ip6k3 (inositol hexakisphosphate kinase 3)
- Abhd8 (abhydrolase domain containing 8)
- Mboat7 (membrane bound acylglycerophosphatidylinositol O-acyltransferase MBOAT7)
- Pip5k1b (phosphatidylinositol-4-phosphate 5-kinase type 1 beta)
- Gpat3 (glycerol-3-phosphate acyltransferase 3)
- Dgkb (diacylglycerol kinase, beta)
- Pigo (phosphatidylinositol glycan anchor biosynthesis, class O)
- Sh3glb1 (SH3 domain -containing GRB2-like endophilin B1)
- Pigg (phosphatidylinositol glycan anchor biosynthesis, class G)
- Pik3ca (phosphatidylinositol-4,5-bisphosphate 3-kinase, catalytic subunit alpha)
- Pip4k2c (phosphatidylinositol-5-phosphate 4-kinase type 2 gamma)
- Pi4ka (phosphatidylinositol 4-kinase alpha)
- Pip5k1c (phosphatidylinositol-4-phosphate 5-kinase type 1 gamma)
- Inppl1 (inositol polyphosphate phosphatase-like 1)
- Pld1 (phospholipase D1)
- Inpp4b (inositol polyphosphate-4-phosphatase type II B)
- Fig4 (FIG4 phosphoinositide 5-phosphatase)
- Pgap3 (post-GPI attachment to proteins phospholipase 3)
- Pisd (phosphatidylserine decarboxylase)
- Cept1 (choline/ethanolamine phosphotransferase 1)
- Tamm41 (TAM41 mitochondrial translocator assembly and maintenance homolog)
- Smg1 (SMG1, nonsense mediated mRNA decay associated PI3K related kinase)
- Pla2g5 (phospholipase A2, group V)
- Agpat1 (1-acylglycerol-3-phosphate O-acyltransferase 1)
- Gpam (glycerol-3-phosphate acyltransferase, mitochondrial)
- Chkb (choline kinase beta)
- Apoa2 (apolipoprotein A2)
- Dgkz (diacylglycerol kinase zeta)
- Dgki (diacylglycerol kinase, iota)
- Slc30a5 (solute carrier family 30 member 5)
- Chka (choline kinase alpha)
- Uvrag (UV radiation resistance associated)
- Pla2g4a (phospholipase A2 group 4A)
- Etnk2 (ethanolamine kinase 2)
- Gusb (glucuronidase, beta)
- Pip4k2b (phosphatidylinositol-5-phosphate 4-kinase type 2 beta)
- Pik3c2g (phosphatidylinositol-4-phosphate 3-kinase, catalytic subunit type 2 gamma)
- Agpat2 (1-acylglycerol-3-phosphate O-acyltransferase 2)
- Ptpmt1 (protein tyrosine phosphatase, mitochondrial 1)
- Gpat4 (glycerol-3-phosphate acyltransferase 4)
- Itpkc (inositol-trisphosphate 3-kinase C)
- Ip6k1 (inositol hexakisphosphate kinase 1)
- Pip5k1a (phosphatidylinositol-4-phosphate 5-kinase, type 1, alpha)
- Pitpnm2 (phosphatidylinositol transfer protein, membrane-associated 2)
- Abhd5 (abhydrolase domain containing 5, lysophosphatidic acid acyltransferase)
- Inpp4a (inositol polyphosphate-4-phosphatase type I A)
- Lpcat3 (lysophosphatidylcholine acyltransferase 3)
- Fabp5 (fatty acid binding protein 5)
- Gpat2 (glycerol-3-phosphate acyltransferase 2, mitochondrial)
- Cds2 (CDP-diacylglycerol synthase 2)
- Atg14 (autophagy related 14)
- Selenoi (selenoprotein I)
- Pi4k2b (phosphatidylinositol 4-kinase type 2 beta)
- Pigv (phosphatidylinositol glycan anchor biosynthesis, class V)
- Pip5kl1 (phosphatidylinositol-4-phosphate 5-kinase-like 1)
- Pcyt2 (phosphate cytidylyltransferase 2, ethanolamine)
- Pik3r1 (phosphoinositide-3-kinase regulatory subunit 1)
- Impa1 (inositol monophosphatase 1)
- Pik3cb (phosphatidylinositol-4,5-bisphosphate 3-kinase, catalytic subunit beta)
- Ip6k2 (inositol hexakisphosphate kinase 2)
- Efr3b (EFR3 homolog B)
- Mppe1 (metallophosphoesterase 1)
- Ptdss2 (phosphatidylserine synthase 2)
- Impa2 (inositol monophosphatase 2)
- Pitpnc1 (phosphatidylinositol transfer protein, cytoplasmic 1)
- Fgf7 (fibroblast growth factor 7)
- Cwh43 (cell wall biogenesis 43 C-terminal homolog)
- Pigs (phosphatidylinositol glycan anchor biosynthesis, class S)
- Itpkb (inositol-trisphosphate 3-kinase B)
- Pnpla3 (patatin like domain 3, 1-acylglycerol-3-phosphate O-acyltransferase)
- Plcg2 (phospholipase C, gamma 2)
- Apoa1 (apolipoprotein A1)
- Dhrs7b (dehydrogenase/reductase 7B)
- Pigu (phosphatidylinositol glycan anchor biosynthesis, class U)
- Pld2 (phospholipase D2)
- Pik3c2b (phosphatidylinositol-4-phosphate 3-kinase, catalytic subunit type 2 beta)
- Chpt1 (choline phosphotransferase 1)
- Dgkg (diacylglycerol kinase, gamma)
- Pigm (phosphatidylinositol glycan anchor biosynthesis, class M)
- Etnk1 (ethanolamine kinase 1)
- Pigw (phosphatidylinositol glycan anchor biosynthesis, class W)
- Crls1 (cardiolipin synthase 1)
- Sh3yl1 (SH3 and SYLF domain containing 1)
- Dgkk (diacylglycerol kinase kappa)
- Gpaa1 (glycosylphosphatidylinositol anchor attachment 1)
- Pigq (phosphatidylinositol glycan anchor biosynthesis, class Q)
- Pla2g4c (phospholipase A2 group IVC)
- Pik3c2a (phosphatidylinositol-4-phosphate 3-kinase, catalytic subunit type 2 alpha)
- Pigc (phosphatidylinositol glycan anchor biosynthesis, class C)
- Pcyt1a (phosphate cytidylyltransferase 1A, choline)
- Arv1 (ARV1 fatty acid homeostasis modulator)
- Dgkq (diacylglycerol kinase, theta)
- Pigz (phosphatidylinositol glycan anchor biosynthesis, class Z)
- Pgap4 (post-GPI attachment to proteins GalNAc transferase 4)
- Pik3cd (phosphatidylinositol-4,5-bisphosphate 3-kinase, catalytic subunit delta)
- Pigx (phosphatidylinositol glycan anchor biosynthesis, class X)
- Pigb (phosphatidylinositol glycan anchor biosynthesis, class B)
- Lipi (lipase I)
- Pi4kb (phosphatidylinositol 4-kinase beta)
- Ttc7b (tetratricopeptide repeat domain 7B)
- Lcat (lecithin cholesterol acyltransferase)
- Cds1 (CDP-diacylglycerol synthase 1)

GO term: glycerophospholipid biosynthetic process
The chemical reactions and pathways resulting in the formation of glycerophospholipids, any derivative of glycerophosphate that contains at least one O-acyl, O-alkyl, or O-alkenyl group attached to the glycerol residue.
Identifier: GO:0046474
Synonyms: glycerophospholipid anabolism; glycerophospholipid biosynthesis; glycerophospholipid formation; glycerophospholipid synthesis; phosphoglyceride biosynthesis; phosphoglyceride biosynthetic process
Parent terms: is a glycerophospholipid metabolic process; is a phospholipid biosynthetic process; is a glycerolipid biosynthetic process
Child terms with annotated genes: GPI anchor biosynthetic process (28); phosphatidylethanolamine biosynthetic process (9); phosphatidic acid biosynthetic process (22); phosphatidylglycerol biosynthetic process (5); phosphatidylcholine biosynthetic process (17); phosphatidylserine biosynthetic process (3); phosphatidylinositol biosynthetic process (16); platelet activating factor biosynthetic process (5); CDP-diacylglycerol biosynthetic process (7); phosphatidylinositol phosphate biosynthetic process (46)
